Category: Chaperone: T complex
Species: Caenorhabditis elegans
Database: WormCat

Genes (8):
cct-2 cct-1 cct-8 cct-5 cct-3 cct-7 cct-4 cct-6
